N-acetylglutamate synthase deficiency
Rattus norvegicus, Rat Genome Database disease ontology annotations

A urea cycle disorder characterized by accumulation of ammonia in the blood that has material basis in homozygous or compound heterozygous mutation in the NAGS gene on chromosome 17q21.31.

Identifier: DOID:0112258
Synonyms: hyperammonemia due to N-acetylglutamate synthase deficiency; hyperammonemia due to N-acetylglutamate synthetase deficiency; N-Acetyl Glutamate Synthetase Deficiency; N-acetylglutamate synthetase deficiency; NAGSD; NAGS deficiency
Parent terms: is a autosomal recessive disease; is a urea cycle disorder
Evidence codes: ISO sequence orthology

Genes annotated directly (1):
- Nags (N-acetylglutamate synthase): ISO from OMIM; ISO from CTD PMID:12594532; ISO from ClinVar PMID:12594532
